# DAPK3

Organism: Homo sapiens
Source: Harmonizome dataset PhosphoSitePlus Substrates of Kinases
Set type: kinase
Association: substrate-kinase associations from low-throughput or high-throughput phosphoproteomics data
Measurement: association by data aggregation

death-associated protein kinase 3. Death-associated protein kinase 3 (DAPK3) induces morphological changes in apoptosis when overexpressed in mammalian cells. These results suggest that DAPK3 may play a role in the induction of apoptosis. [provided by RefSeq, Jul 2008] (NCBI Entrez Gene Database, 1613)

Genes (9):
CDKN1A DAPK3 MDM2 MYL12B MYL2 MYL9 PPP1R14A RPL13A TP53

Link: http://www.ncbi.nlm.nih.gov/gene/1613
